# congenital amegakaryocytic thrombocytopenia

Organism: Rattus norvegicus
Source: Alliance of Genome Resources disease annotations
Evidence codes: IEA electronic annotation

A thrombocytopenia that is characterized by a severe reduction in megakaryocyte and platelet numbers.

Associated genes (1):
- Mpl (MPL proto-oncogene, thrombopoietin receptor): implicated via orthology, IEA based on Mpl (Mmu), mpl (Dre)

Further genes annotated to more specific terms (1):
- Thpol1 (thrombopoietin like 1)

Identifier: DOID:0090118
Synonyms: CAMT; congenital amegakaryocytic thrombocytopenic purpura
Parent terms: is a autosomal recessive disease; is a physical disorder; is a thrombocytopenia
Child terms with annotated genes: congenital amegakaryocytic thrombocytopenia 2 (1); congenital amegakaryocytic thrombocytopenia 1 (1)
